# H3K4me3_CD4 Naive Primary Cells (part 1 of 2)

Organism: Homo sapiens
Source: Harmonizome dataset Roadmap Epigenomics Histone Modification Site Profiles
Set type: histone modification site profile
Association: gene-histone modification site profile associations by modification of histone near gene in cell or tissue
Measurement: histone DNA-binding by ChIP-seq

Genes (5537):
AACS, AAGAB, AASDH, AASS, ABAT, ABCA11P, ABCA3, ABCA5, ABCB10, ABCB7, ABCC10, ABCC4, ABCD1, ABCD4, ABCE1, ABCG2, ABHD1, ABHD11, ABHD14A, ABHD14A-ACY1, ABHD18, ABHD6, ABITRAM, ABL1, ABL2,
ABLIM2, ABLIM3, ABRAXAS1, ABTB1, ABTB2, ACAA1, ACACA, ACAD10, ACAD11, ACAD8, ACADS, ACAT2, ACBD4, ACBD5, ACCS, ACER3, ACIN1, ACO1, ACOT13, ACOT4, ACOT7, ACOT8, ACOT9, ACOX1, ACOX3,
ACP1, ACP5, ACRBP, ACSS1, ACSS2, ACTG1, ACTL6A, ACTR10, ACTR1A, ACTR3C, ACTR5, ACTR6, ACVR1, ACVR2A, ACVR2B, ACY1, ACY3, ACYP1, ACYP2, ADAM15, ADAM22, ADAM8, ADAMTS1, ADAMTS17, ADAMTS6,
ADAMTS7, ADAMTSL5, ADAT2, ADCK1, ADCK5, ADCY3, ADCY9, ADGRA3, ADGRG5, ADGRG6, ADGRL1, ADI1, ADIPOR2, ADISSP, ADK, ADM, ADNP, ADORA2B, ADPRH, ADPRS, ADRA2A, ADRB2, ADSL, ADSS1, AEBP1,
AFAP1L1, AFG1L, AFG2B, AFG3L1P, AFG3L2, AFMID, AGA, AGBL2, AGBL3, AGGF1, AGK, AGO3, AGPAT4, AGPAT5, AGRN, AGTPBP1, AHCTF1, AHCYL2, AHI1, AHI1-DT, AHSA1, AIFM1, AIFM3, AIG1, AIMP1,
AIRIM, AK5, AK7, AK8, AK9, AKAIN1, AKAP10, AKAP7, AKAP9, AKIP1, AKIRIN1, AKR7A2, AKR7A3, AKT1S1, ALAD, ALAS1, ALDH18A1, ALDH1B1, ALDH2, ALDH3A2, ALDH4A1, ALDH5A1, ALDH6A1, ALDOA, ALDOC,
ALG1, ALG10, ALG10B, ALG11, ALG14, ALG2, ALG3, ALG6, ALKBH3, ALKBH4, ALKBH6, ALKBH8, ALMS1, ALOX15P1, ALS2, ALS2CL, ALYREF, AMACR, AMDHD1, AMER1, AMZ2P1, ANAPC1, ANAPC10, ANAPC11, ANAPC13,
ANAPC15, ANAPC2, ANAPC7, ANGPTL4, ANKDD1A, ANKEF1, ANKIB1, ANKLE2, ANKMY2, ANKRA2, ANKRD18B, ANKRD18DP, ANKRD20A11P, ANKRD20A5P, ANKRD26, ANKRD28, ANKRD29, ANKRD31, ANKRD35, ANKRD36, ANKRD36B, ANKRD40, ANKRD49, ANKRD63, ANKS1A,
ANKS3, ANKS6, ANKZF1, ANO10, ANO6, ANPEP, ANTKMT, ANTXR1, ANXA2, ANXA3, ANXA4, ANXA5, ANXA7, AOPEP, AOX1, AP1AR, AP1B1, AP1G1, AP1S1, AP1S2, AP1S3, AP2A1, AP3B2, AP3M1, AP3S1,
AP3S2, AP4E1, AP4S1, AP5M1, AP5Z1, APAF1, APBA1, APBA3, APBB3, APEH, APEX1, APEX2, APH1B, APLF, APLN, APLP2, APMAP, APOBEC3C, APOM, APOO, APOOL, APRT, AQP11, ARAF, ARB2A,
AREL1, ARF4, ARFGAP1, ARFGAP3, ARFGEF2, ARFIP1, ARFIP2, ARFRP1, ARG2, ARHGAP1, ARHGAP10, ARHGAP12, ARHGAP22, ARHGAP23, ARHGAP33, ARHGAP45, ARHGAP5, ARHGAP5-AS1, ARHGDIA, ARHGEF18, ARHGEF2, ARHGEF3, ARHGEF37, ARHGEF39, ARHGEF40,
ARHGEF6, ARID3A, ARID4B, ARIH2OS, ARL1, ARL10, ARL15, ARL16, ARL2, ARL2-SNX15, ARL4A, ARL4D, ARL6IP1, ARMC10, ARMC3, ARMC5, ARMC6, ARMC7, ARMC8, ARMCX1, ARMCX5-GPRASP2, ARMH4, ARRB1, ARRDC1-AS1, ARRDC2,
ARRDC4, ARSJ, ARVCF, ASAH2B, ASAP3, ASB1, ASB13, ASB16-AS1, ASB8, ASCC1, ASCC2, ASCC3, ASF1B, ASH1L, ASH2L, ASIC1, ASL, ASPHD2, ASPSCR1, ASRGL1, ATAD2, ATAD2B, ATAD3A, ATAD3B, ATAD5,
ATE1, ATF1, ATF2, ATF4, ATF5, ATF6, ATF6B, ATG101, ATG12, ATG14, ATG16L1, ATG16L2, ATG2B, ATG3, ATG4A, ATG4B, ATG4C, ATG4D, ATG9A, ATIC, ATOX1, ATP10D, ATP11A, ATP13A2, ATP1A1-AS1,
ATP1A3, ATP1B1, ATP1B2, ATP5F1D, ATP5MC1, ATP5MC2, ATP5ME, ATP5MK, ATP5PF, ATP6AP1, ATP6AP2, ATP6V0B, ATP6V0D1, ATP6V1C1, ATP6V1F, ATP6V1H, ATP8A1, ATP8B2, ATP8B3, ATP9B, ATPAF2, ATPSCKMT, ATR, ATRX, ATXN1,
ATXN10, ATXN7, ATXN7L2, ATXN7L3, AUNIP, AURKAIP1, AURKB, AUTS2, AVEN, AVPI1, AXDND1, AZI2, B3GALNT1, B3GAT1, B3GAT2, B3GLCT, B3GNT1, B3GNT4, B4GALNT1, B4GALNT3, B4GALT5, B9D2, BABAM1, BABAM2, BACE1,
BAD, BAG1, BAG4, BAHD1, BAIAP2, BAIAP2L1, BANF1, BANP, BAP1, BARD1, BASP1, BAX, BBIP1, BBLN, BBOF1, BBS1, BBS12, BBS2, BBS4, BBS5, BBS9, BCAP31, BCAS3, BCAS4, BCAT2,
BCKDHB, BCKDK, BCL7C, BCORP1, BCS1L, BDH2, BDNF-AS, BECN1, BEND5, BEND6, BHLHE40, BHLHE41, BICD1, BICD2, BICDL1, BIK, BIRC2, BIRC5, BLM, BLMH, BLOC1S2, BLOC1S3, BLOC1S5, BLOC1S5-TXNDC5, BLOC1S6,
BLTP2, BLTP3A, BLTP3B, BLVRA, BLVRB, BLZF1, BMAL2, BMF, BMP1, BMP8A, BMS1, BMS1P4, BNIP1, BNIP3, BNIP3L, BOD1, BOD1L1, BOLA1, BOLA3, BOLA3-DT, BOLL, BOP1, BORA, BORCS7, BORCS7-ASMT,
BPHL, BPNT1, BRAF, BRAP, BRCA1, BRCA2, BRCC3, BRD3, BRD3OS, BRD8, BRF2, BRI3, BRIP1, BRIX1, BRME1, BRPF3, BSDC1, BSN, BSN-DT, BST1, BST2, BTAF1, BTBD2, BTBD6, BTBD8,
BTD, BTF3L4, BTN2A3P, BTN3A3, BUB1, BUB1B, BUB3, BUD13, BUD31, BYSL, BZW2, C10orf55, C10orf67, C10orf88, C11orf21, C11orf24, C11ORF48, C11orf68, C11orf91, C12orf42, C12orf43, C12orf60, C14orf119, C14orf132, C16orf46,
C17orf75, C18ORF21, C19orf25, C19orf44, C19orf48P, C19orf73, C1GALT1C1, C1orf122, C1orf159, C1orf174, C1orf220, C1orf50, C1orf53, C1QBP, C1QL4, C1QTNF1, C1R, C1RL-AS1, C20orf96, C21orf58, C22orf23, C2CD2L, C2CD3, C2CD4C, C2orf42,
C2orf76, C3orf38, C3orf52, C3orf62, C3orf80, C4orf46, C5orf15, C5orf22, C5orf34, C5orf52, C6orf62, C7orf25, C8orf33, C9orf163, C9orf40, C9orf72, CA13, CA2, CA5B, CABIN1, CABLES2, CABP1, CABYR, CACFD1, CACHD1,
CACNA1G, CACNA2D2, CACNB4, CACTIN, CADM2, CALCOCO1, CALCRL, CALM3, CALR3, CALU, CALY, CAMK1, CAMK1D, CAMK2G, CAMK2N1, CAMK2N2, CAMKK1, CAMKMT, CAMLG, CAMSAP2, CAMTA2, CAND2, CANX, CAPN10, CAPN15,
CAPN5, CAPNS1, CARD11, CARINH, CARMIL1, CARMIL2, CARMIL3, CASC2, CASC3, CASD1, CASP6, CASTOR3P, CATSPERE, CBFA2T2, CBX2, CBY1, CC2D1A, CC2D2A, CC2D2B, CCAR1, CCDC102B, CCDC112, CCDC117, CCDC121, CCDC122,
CCDC124, CCDC13, CCDC134, CCDC136, CCDC137, CCDC138, CCDC144BP, CCDC150, CCDC159, CCDC163, CCDC169, CCDC169-SOHLH2, CCDC171, CCDC175, CCDC180, CCDC184, CCDC191, CCDC22, CCDC24, CCDC28A, CCDC28B, CCDC34, CCDC38, CCDC39, CCDC43,
CCDC47, CCDC57, CCDC6, CCDC61, CCDC62, CCDC63, CCDC66, CCDC7, CCDC74A, CCDC74B, CCDC82, CCDC83, CCDC87, CCDC88A, CCDC88B, CCDC92, CCDC93, CCKBR, CCNA2, CCNB1, CCNB1IP1, CCNB2, CCND2, CCNE2, CCNF,
CCNJ, CCNL2, CCPG1, CCRL2, CCS, CCT5, CCT6A2P, CCT7, CCZ1, CD200, CD274, CD2BP2, CD300LD, CD302, CD320, CD37, CD3G, CD40, CD46, CD72, CD79A, CD8A, CD99L2, CD99P1, CDADC1,
CDC123, CDC20, CDC20B, CDC23, CDC25A, CDC25C, CDC26, CDC37L1, CDC42BPA, CDC42BPB, CDC42BPG, CDC42EP2, CDC42EP4, CDC50A, CDC7, CDCA2, CDH23, CDH24, CDHR1, CDIP1, CDK1, CDK10, CDK11A, CDK11B, CDK18,
CDK19, CDK2, CDK2AP1, CDK5RAP1, CDK5RAP2, CDK5RAP3, CDK8, CDK9, CDKL2, CDKL4, CDKL5, CDKN1C, CDKN2B, CDKN2B-AS1, CDKN3, CDON, CDPF1, CDS1, CDYL2, CEACAM1, CEBPZ, CECR7, CELSR2, CELSR3, CENATAC,
CENPA, CENPBD1P, CENPE, CENPF, CENPH, CENPK, CENPM, CENPO, CENPP, CENPQ, CENPS, CENPS-CORT, CENPU, CENPW, CEP104, CEP112, CEP126, CEP131, CEP135, CEP15, CEP152, CEP162, CEP170, CEP170B, CEP19,
CEP250, CEP290, CEP295, CEP350, CEP43, CEP57, CEP68, CEP70, CEP72, CEP83, CEP89, CERCAM, CERS2, CERS5, CES2, CETN2, CETN4P, CFAP119, CFAP206, CFAP20DC, CFAP251, CFAP263, CFAP276, CFAP298, CFAP36,
CFAP410, CFAP418, CFAP43, CFAP57, CFAP58, CFAP69, CFAP70, CFAP92, CGGBP1, CGN, CH25H, CHAC1, CHAF1B, CHAMP1, CHCHD1, CHCHD10, CHCHD2, CHCHD3, CHCHD5, CHD8, CHD9, CHERP, CHFR, CHIC1, CHKA,
CHLSN, CHM, CHMP1A, CHMP4A, CHMP5, CHMP6, CHN1, CHPT1, CHRNA5, CHRNB4, CHST10, CHST14, CHSY3, CHTF18, CHTF8, CHUK, CIAO2B, CIAO3, CIAPIN1, CIDECP1, CILP2, CIMAP3, CIMIP6, CINP, CIPC,
CIRBP, CIT, CITED1, CITED4, CKAP2, CKAP4, CKAP5, CKLF, CKLF-CMTM1, CKS1B, CLASP1, CLASRP, CLCC1, CLCN3, CLCN5, CLCN7, CLDN1, CLDN12, CLDN23, CLGN, CLIC4, CLIP1, CLIP2, CLIP3, CLK4,
CLMN, CLMP, CLN6, CLN8, CLNS1A, CLOCK, CLPB, CLPTM1L, CLSPN, CLTCL1, CLUL1, CMAS, CMC1, CMC4, CMPK1, CMPK2, CMSS1, CMTM2, CMTM4, CMTM8, CMTR2, CNEP1R1, CNIH3, CNOT10, CNOT2,
CNOT3, CNOT7, CNOT9, CNP, CNPPD1, CNPY1, CNPY4, CNRIP1, CNTNAP1, COA3, COA5, COA6, COCH, COG1, COG4, COG6, COL18A1, COL23A1, COL5A1, COL6A1, COLGALT2, COMMD1, COMMD10, COMMD4, COMMD5,
COMMD6, COMMD9, COPE, COPG1, COPG2, COPRS, COPS2, COPS4, COPS6, COPS9, COPZ1, COQ2, COQ3, COQ4, COQ5, COQ7, COQ8A, COQ8B, COQ9, CORIN, CORO2A, COX10, COX11, COX14, COX15,
COX17, COX19, COX4I1, COX5A, COX5B, COX7A2, COX7C, COXFA4, COXFA4L3, CPAP, CPD, CPE, CPEB1, CPEB4, CPED1, CPLANE1, CPLANE2, CPNE2, CPNE8, CPPED1, CPQ, CPSF4, CPSF7, CPTP, CPXM1,
CR1L, CR2, CRABP2, CRACR2A, CRACR2B, CRADD, CRCP, CREB3L2, CREB3L4, CREBRF, CREG1, CREG2, CRELD1, CRELD2, CREM, CRIP2, CRIP3, CRISPLD2, CRK, CRPPA, CRTAP, CRTC1, CRYBB2P1, CRYBG1, CRYL1,
CRYZ, CRYZL1, CSGALNACT1, CSGALNACT2, CSNK1G1, CSNK2A2, CSTF1, CSTF2, CSTF3, CSTPP1, CTBS, CTDSP1, CTDSPL2, CTHRC1, CTNNBL1, CTNS, CTSF, CTSH, CTSO, CTTN, CTTNBP2NL, CTU1, CUEDC2, CUL4A, CUTC,
CUX1, CWC22, CWC25, CWF19L1, CWF19L2, CXADR, CXCL16, CXCL2, CXCL3, CXCR3, CXorf58, CXXC1, CYB561, CYB561A3, CYB561D2, CYB5A, CYB5B, CYB5D1, CYB5R1, CYB5R3, CYB5R5, CYBA, CYBC1, CYC1, CYCS,
CYFIP1, CYP4F22, CYP4V2, CYP51A1, CYRIA, CYRIB, CYS1, CYSTM1, CYTH3, CZIB, D2HGDH, DAAM1, DAB2, DACT3, DAGLB, DAP, DAP3, DAPK2, DARS1, DBF4, DBF4B, DBI, DBNDD2, DBT, DCAF1,
DCAF13, DCAF17, DCAF4, DCAF6, DCAF8, DCAKD, DCBLD1, DCBLD2, DCDC1, DCTN5, DCTN6, DCTPP1, DCUN1D1, DCUN1D5, DCXR, DDB1, DDHD2, DDOST, DDX1, DDX11, DDX11L2, DDX18, DDX19A, DDX20, DDX23,
DDX41, DDX46, DDX49, DDX50, DDX51, DDX52, DDX54, DDX55, DDX59, DDX60L, DEF8, DEGS1, DELE1, DEMA1, DENND11, DENND1B, DENND2B, DENND2C, DENND3, DENND5A, DENND5B, DENND6B, DEPDC1, DEPDC1B, DERA,
DERL2, DERL3, DESI1, DESI2, DFFB, DGAT1, DGAT2, DGCR6, DGKE, DHCR24, DHDH, DHFR, DHFR2, DHODH, DHRS1, DHRS11, DHRS12, DHRS3, DHRS4, DHRS4L1, DHRS7, DHRS7B, DHTKD1, DHX29, DHX30,
DHX33, DHX34, DHX35, DHX38, DHX40, DIDO1, DIMT1, DIRC3, DIS3L, DISP1, DISP2, DISP3, DKC1, DKK2, DLAT, DLEC1, DLG4, DLGAP5, DLL1, DLL3, DLX1, DLX2, DLX4, DLX6, DMAC1,
DMAC2, DMAC2L, DMC1, DMWD, DMXL1, DMXL2, DNAAF10, DNAAF11, DNAAF3, DNAAF4-CCPG1, DNAAF5, DNAAF8, DNAAF9, DNAH10, DNAH11, DNAH6, DNAH7, DNAI3, DNAI4, DNAI7, DNAJA3, DNAJB2, DNAJB4, DNAJB5, DNAJC10,
DNAJC11, DNAJC14, DNAJC17, DNAJC18, DNAJC21, DNAJC22, DNAJC24, DNAJC27, DNAJC27-AS1, DNAJC28, DNAJC9-AS1, DNAL1, DNAL4, DNASE1L1, DNASE2, DNLZ, DNM1, DNM3, DNMT3A, DNMT3B, DNPEP, DNPH1, DOC2A, DOCK3, DOCK7,
DOCK8, DOCK8-AS1, DOK1, DOK4, DOLK, DOLPP1, DONSON, DORIP1, DOT1L, DPCD, DPEP2, DPH2, DPH3, DPH6, DPM1, DPM3, DPP9, DPY19L2, DPY19L2P2, DPY19L3, DPY19L4, DPY30, DPYSL2, DPYSL5, DRAM1,
DRAM2, DRAP1, DRC11, DRC2, DRC4, DRC5, DRC9, DRG1, DRG2, DROSHA, DSCC1, DSEL, DSN1, DSTYK, DTD1, DTD2, DTNBP1, DTWD2, DTX1, DTX3L, DTX4, DUS2, DUS3L, DUSP1, DUSP10,
DUSP12, DUSP14, DUSP16, DUSP18, DUSP23, DUSP3, DUSP4, DUSP5, DUSP6, DUT, DVL1, DXO, DYDC1, DYDC2, DYM, DYNC2H1, DYNC2I2, DYNC2LI1, DYNLL1, DYNLRB1, DYNLRB2, DYNLT2, DYNLT2B, DYNLT3, DYNLT5,
DYRK3, DYSF, DZANK1, E2F1, E2F3, E2F5, E2F6, E2F7, E2F8, EAF1, EAF2, EBF1, EBF4, EBP, ECD, ECE1, ECE2, ECHDC3, ECHS1, ECI2, ECRG4, EDARADD, EDC3, EDC4, EDEM3,
EDF1, EDN1, EED, EEF1AKMT1, EEF1B2, EEF1E1, EEF1E1-BLOC1S5, EEF1G, EEF2, EEF2KMT, EEFSEC, EEIG2, EEPD1, EFCAB10, EFCAB13, EFCAB6, EFHC1, EFHC2, EFHD1, EFNA1, EFNB1, EFR3B, EFTUD2, EGR1, EGR4,
EHD3, EHHADH, EHMT1, EID2B, EIF1AD, EIF1AY, EIF2AK2, EIF2B1, EIF2B2, EIF2B5, EIF2S3, EIF3D, EIF3F, EIF3I, EIF3J, EIF4E1B, EIF4EBP3, EIF5B, EIF6, ELAC2, ELAPOR1, ELAPOR2, ELFN2, ELL, ELL3,
ELMOD1, ELMOD2, ELMOD3, ELOA, ELOB, ELOF1, ELOVL1, ELOVL3, ELOVL4, ELP1, ELP3, ELP4, ELP5, EMC2, EMC3, EMC6, EMC7, EMC8, EMD, EME1, EMG1, EML5, EML6, EMP1, EMSY,
ENAH, ENDOD1, ENDOV, ENGASE, ENHO, ENPP1, ENPP5, ENSA, ENTPD3, ENTPD5, ENTR1, EOGT, EOLA1, EP400, EPB41, EPB41L5, EPG5, EPHA2, EPHA3, EPHA4, EPHA7, EPHB6, EPHX1, EPHX4, EPM2A,
EPOP, EPS8, EPSTI1, ERAL1, ERAP2, ERBB3, ERCC1, ERCC2, ERCC3, ERCC4, ERCC6, ERCC6L, ERCC8, EREG, ERG28, ERGIC1, ERGIC2, ERI3, ERICH1, ERICH6, ERLEC1, ERLIN1, ERLIN2, ERMAP, ERMARD,
ERMP1, ERO1B, ERP44, ERRFI1, ERVK13-1, ERVMER34-1, ESAM, ESF1, ESPL1, ESPN, ESRRA, ESS2, ETF1, ETFA, ETFDH, ETNK1, ETNK2, ETNPPL, ETV4, ETV5, ETV7, EVA1B, EVA1C, EVI5L, EXD2,
EXD3, EXO1, EXOC1, EXOC3, EXOC3-AS1, EXOC5, EXOC6B, EXOSC1, EXOSC2, EXOSC3, EXOSC4, EXOSC5, EXOSC6, EXOSC7, EXT2, EXTL3, EZH1, EZH2, F2RL1, FA2H, FAABTP, FAAP100, FAAP24, FABP5, FADS2,
FADS3, FAF1, FAH, FAHD2A, FAM111A, FAM114A2, FAM117B, FAM124A, FAM124B, FAM131A, FAM131B, FAM135A, FAM149B1, FAM153CP, FAM156A, FAM161A, FAM161B, FAM162A, FAM163A, FAM167A, FAM168B, FAM171A1, FAM171B, FAM174A, FAM174C,
FAM185A, FAM201A, FAM20B, FAM216A, FAM217B, FAM218A, FAM219A, FAM219B, FAM220A, FAM221A, FAM221B, FAM222A, FAM222B, FAM229B, FAM234B, FAM241B, FAM24B, FAM24B-CUZD1, FAM3A, FAM3C, FAM47E, FAM50B, FAM53A, FAM66B, FAM66C,
FAM76A, FAM78B, FAM81A, FAM86C1P, FAM86C2P, FAM86DP, FAM86EP, FANCB, FANCC, FANCD2, FANCG, FANCI, FANCL, FANCM, FAR1, FARP2, FARS2, FASN, FASTKD1, FASTKD4, FAU, FBH1, FBLN5, FBLN7, FBP1,
FBRSL1, FBXL13, FBXL18, FBXL19-AS1, FBXL20, FBXL6, FBXL9P, FBXO10, FBXO11, FBXO16, FBXO21, FBXO22, FBXO25, FBXO30, FBXO4, FBXO43, FBXO45, FBXO47, FBXO8, FBXW2, FBXW7, FBXW8, FBXW9, FCF1, FCHO2,
FCHSD1, FCSK, FDPS, FDX1, FDX2, FDXR, FECH, FEM1A, FEN1, FER, FERMT2, FERMT3, FERRY3, FGD1, FGD3, FGD6, FGF18, FGF22, FGGY, FGL2, FH, FHAD1, FHIP1A, FHIP2B, FHIT,
FHOD1, FIG4, FIGLA, FIGNL1, FIRRM, FKBP11, FKBP15, FKBP5, FKBP8, FKBP9, FKRP, FLCN, FLII, FLJ22184, FLJ30679, FLNC, FLT1, FLT4, FLVCR1, FLVCR1-DT, FLVCR2, FLYWCH2, FMC1, FMNL3, FMO4,
FMO5, FN1, FN3K, FN3KRP, FNBP1L, FNDC11, FNDC3A, FNDC3B, FNDC4, FNIP2, FOS, FOSL1, FOSL2, FOXM1, FOXO4, FOXP1, FOXP2, FOXP4, FOXRED1, FOXRED2, FPGS, FPGT, FPGT-TNNI3K, FRA10AC1, FRMPD1,
FRZB, FSAF1, FSD1, FSD1L, FSIP1, FST, FTCDNL1, FTL, FTO, FTSJ3, FUBP3, FUCA2, FUNDC1, FUS, FUZ, FYRD1, FZD1, FZD2, FZD6, G6PC3, G6PD, GAA, GADD45A, GADD45G, GADL1,
GALC, GALE, GALK2, GALNS, GALNT10, GALNT12, GALNT2, GALNT3, GALNT4, GAN, GAPDH, GAR1, GARIN5A, GARRE1, GART, GAS2, GAS2L1, GAS2L3, GAS6, GASK1A, GATA4, GATA6, GATAD1, GATB, GATC,
GATD1, GATD3, GBA1LP, GBGT1, GBP1P1, GBP2, GBX1, GCA, GCLC, GCSH, GDAP1, GDAP2, GDPD5, GEMIN4, GEMIN8, GEN1, GET1, GFER, GFM1, GFM2, GFOD2, GFOD3P, GFPT1, GFUS, GGACT,
GGCT, GGCX, GGH, GGN, GGPS1, GGT7, GHDC, GHITM, GID4, GINM1, GINS1, GINS2, GINS3, GINS4, GIPC1, GIPC2, GJA3, GJB2, GJB6, GK, GK5, GKAP1, GLB1L2, GLDC, GLE1,
GLG1, GLI4, GLIPR1L2, GLMN, GLMP, GLO1, GLRX5, GLS2, GLT8D1, GLYATL1, GLYR1, GM2A, GMDS, GMFB, GMPPA, GMPPB, GMPR, GNA12, GNAI3, GNAZ, GNB1L, GNG8, GNL3, GNMT, GNPAT,
GNPDA2, GNPTG, GNRHR2, GOLGA2, GOLGA8A, GOLGA8B, GOLGB1, GOLIM4, GOLM2, GOLPH3L, GON7, GORASP1, GOSR1, GOT1, GPALPP1, GPAM, GPATCH3, GPATCH4, GPBP1L1, GPC1, GPC2, GPC5, GPD1L, GPER1, GPKOW,
GPR107, GPR137C, GPR157, GPR161, GPR176, GPR27, GPR55, GPR63, GPRASP1, GPRASP3, GPRC5A, GPRC5B, GPRC5C, GPS1, GPSM1, GPSM2, GPT2, GPX1, GPX3, GPX4, GRAMD1A, GRAMD1C, GREM2, GRHL1, GRHPR,
GRIN2C, GRIPAP1, GRK4, GRM8, GRN, GRPEL1, GRTP1, GSK3A, GSN, GSS, GSTA4, GSTM1, GSTM4, GSTO2, GSTP1, GSTT1, GSTZ1, GTF2F1, GTF2H1, GTF2H2C, GTF2H2C_2, GTF2H3, GTF2H5, GTF3C1, GTF3C3,
GTF3C6, GTPBP10, GTPBP2, GTSE1, GTSE1-DT, GUK1, GUSB, GUSBP1, GUSBP4, GXYLT1, GXYLT2, GYG1, GYS1, GZMM, H2AC11, H2AC12, H2AC13, H2AC20, H2AC8, H2BC10, H2BC12, H2BC14, H2BC18, H2BC21, H2BC26,
H2BC5, H2BC8, H3C11, H3C7, H4C3, H4C4, H4C9, H6PD, HABP4, HACD1, HACD3, HACE1, HACL2, HAR1B, HARS1, HARS2, HAS3, HASPIN, HAT1, HAUS2, HAUS4, HAUS5, HAUS8, HAX1, HBP1,
HBQ1, HBS1L, HCCS, HCG11, HCG25, HCG4, HCN3, HDAC1, HDAC10, HDAC11, HDAC3, HDAC6, HDDC2, HDDC3, HDGFL2, HDGFL3, HDHD2, HDHD5-AS1, HDIP1, HDX, HEATR1, HEATR6, HEBP2, HECTD1, HECTD2,
HECTD4, HELLS, HELQ, HELZ, HELZ2, HENMT1, HERC5, HERC6, HES1, HES4, HES5, HES6, HEXB, HEXIM1, HEY2, HEYL, HGS, HGSNAT, HHLA2, HIBCH, HIGD2A, HIGD2B, HILPDA, HINFP, HINT3,
HIP1, HIRA, HIRIP3, HJURP, HLA-L, HLCS, HLF, HLTF, HLX, HMCES, HMG20B, HMGB2, HMGB3, HMGCL, HMGCS1, HMGN2, HMGN4, HMGXB4, HMSD, HNRNPA1, HNRNPA1L2, HNRNPA1P10, HOMEZ, HOOK1, HOPX,
HOTAIRM1, HOXA13, HOXB2, HOXB4, HOXB9, HOXD1, HOXD9, HPCAL4, HPDL, HPGD, HPRT1, HPS5, HPSE, HRAS, HRH2, HROB, HS1BP3, HS3ST1, HSBP1L1, HSD11B1, HSD17B10, HSD17B14, HSD17B7, HSD17B7P2, HSD52,
HSDL1, HSF1, HSF2BP, HSP90AA1, HSPA13, HSPA4, HSPBP1, HSPD1, HSPE1, HSPE1-MOB4, HSPG2, HTR6, HTR7, HTRA1, HTT, HTT-AS, HYAL3, HYCC1, HYCC2, HYI, IAH1, IBA57, IBTK, ICAM1, ICAM3,
ICAM5, ICE1, ICMT, ID2, IDE, IDH3A, IDH3B, IDH3G, IDI1, IFI27L2, IFI30, IFI6, IFIT5, IFITM1, IFNLR1, IFT122, IFT172, IFT20, IFT22, IFT27, IFT52, IFT54, IFT56, IFT57, IFT70A,
IFT70B, IFT74, IFT81, IFT88, IGBP1, IGF1R, IGHMBP2, IGSF3, IGSF9, IK, IKBKB, IKZF2, IKZF3, IKZF5, IL10RB, IL18RAP, IL2RB, IL3RA, IL4I1, IL6, IL6R, IL7, IMMP1L, IMPA1, IMPA2,
IMPACT, IMPDH1, INAFM1, INAVA, INCA1, ING3, ING4, ING5, INGX, INIP, INKA1, INKA2, INO80, INO80E, INPP5F, INPP5K, INPPL1, INSIG2, INSM2, INSR, INTS10, INTS11, INTS14, INTS15, INTS4,
INTS5, INTS8, IPMK, IPO13, IPPK, IQCB1, IQCE, IQCH, IRAG1-AS1, IRAK1, IRAK1BP1, IRAK2, IRF1, IRF2, IRF4, IRF6, IRF8, IRGQ, ISCA2, ISG15, ISG20, ISL2, ISM1, ISOC1, ISOC2,
ISY1, ISY1-RAB43, ITFG1, ITGA2, ITGA3, ITGA9, ITGB3, ITGB4, ITGB5, ITGB8, ITIH5, ITPKC, ITPR3, ITPRID2, ITSN1, IVD, IWS1, JAG1, JAK3, JAKMIP2, JAM2, JAM3, JAZF1, JAZF1-AS1, JDP2,
JHY, JMJD1C, JMJD4, JMJD7, JMJD7-PLA2G4B, JMJD8, JOSD2, JPT2, JPX, JUN, JUP, KANK1, KANK2, KANK3, KANSL1L, KAT2A, KAT5, KATNAL1, KATNAL2, KATNB1, KATNBL1, KAZALD1, KBTBD4, KBTBD8, KCMF1,
KCNG3, KCNH1, KCNK13, KCNMB4, KCNQ1OT1, KCNQ5, KCNT2, KCTD10, KCTD11, KCTD12, KCTD13, KCTD15, KCTD17, KCTD18, KCTD19, KCTD21, KCTD3, KCTD9, KDELR3, KDM2A, KDM5B, KDM5D, KDM7A, KGD4, KHDC1,
KHK, KHSRP, KIAA0232, KIAA0319, KIAA0319L, KIAA0513, KIAA0930, KIAA1143, KIAA1328, KIAA1958, KIAA2013, KICS2, KIF13A, KIF14, KIF15, KIF18B, KIF1B, KIF20A, KIF20B, KIF23, KIF24, KIF26B, KIF27, KIF3B, KIF4A,
KIF9, KIFAP3, KIFBP, KIFC2, KIRREL2, KL, KLC1, KLC4, KLF11, KLF15, KLF16, KLHDC8B, KLHL12, KLHL18, KLHL2, KLHL22, KLHL23, KLHL26, KLHL27, KLHL3, KLHL32, KLHL34, KLHL42, KLHL5, KLHL8,
KLRF1, KLRG2, KMT2E, KMT5A, KMT5C, KNL1, KNOP1, KNSTRN, KPNA2, KPNA5, KPTN, KRABD3, KRABD4, KREMEN1, KREMEN2, KRIT1, KRT10-AS1, KRT18, KRTAP16-1, KRTAP4-12, KRTCAP2, L2HGDH, L3HYPDH, L3MBTL1, LACC1,
LACTB, LAMA3, LAMA4, LAMA5, LAMB1, LAMC1, LAMP1, LAMTOR2, LAMTOR3, LAMTOR4, LANCL1, LAP3, LAPTM4B, LARP1B, LARS1, LARS2, LAS1L, LATS1, LATS2, LAX1, LBX2, LCA5, LCLAT1, LCMT1, LCOR,
LCORL, LDAF1, LDHB, LDOC1, LENG1, LEO1, LEPROTL1, LETM1, LGALS17A, LGALS8-AS1, LGALSL, LGI3, LGR5, LHFPL1, LHFPL6, LHPP, LHX4, LIAS, LIF, LIG1, LIMA1, LIMK1, LIMK2, LIMS1, LIN52,
LIN7C, LINC00092, LINC00173, LINC00235, LINC00240, LINC00265, LINC00339, LINC00469, LINC00471, LINC00574, LINC01465, LINC01816, LINC02716, LINC02897, LINC02913, LIPA, LIPT1, LLGL1, LLGL2, LLPH, LMAN2L, LMBR1, LMBRD2, LMCD1, LMF1,
LMF2, LMLN, LMTK2, LNP1, LNPK, LNX2, LOC100129361, LOC100129518, LOC100130093, LOC100130298, LOC100130950, LOC100130987, LOC100131347, LOC100131655, LOC100132352, LOC100132356, LOC100133091, LOC100133315, LOC100134868, LOC100270746, LOC100270804, LOC100272217, LOC100287015, LOC100287042, LOC100287944,
LOC100288842, LOC100288911, LOC100288974, LOC100289561, LOC100294362, LOC100499484, LOC100506023, LOC100506083, LOC100506388, LOC100506801, LOC100506804, LOC100506844, LOC100507346, LOC100507373, LOC100507462, LOC100507501, LOC100507564, LOC100507600, LOC100630923, LOC145783, LOC148413, LOC148709, LOC150776, LOC155060, LOC220729,
LOC283194, LOC283335, LOC283683, LOC284080, LOC284798, LOC285074, LOC285626, LOC286059, LOC339529, LOC339807, LOC339874, LOC344967, LOC375196, LOC389705, LOC389765, LOC391322, LOC399815, LOC400927, LOC439994, LOC440461, LOC441242, LOC554206, LOC63930, LOC642236, LOC642846,
LOC642852, LOC643387, LOC643542, LOC643770, LOC645513, LOC646762, LOC646903, LOC652276, LOC728024, LOC728323, LOC728392, LOC728613, LOC728743, LOC728819, LOC729506, LOC730101, LPAR6, LPCAT3, LPCAT4, LPIN2, LPXN, LRAT, LRFN3, LRGUK, LRIF1,
LRIG2, LRP1, LRP11, LRP6, LRR1, LRRC14, LRRC23, LRRC28, LRRC3, LRRC32, LRRC34, LRRC36, LRRC40, LRRC41, LRRC46, LRRC47, LRRC49, LRRC57, LRRC61, LRRC75A, LRRC8C, LRRC8C-DT, LRRCC1, LRRFIP2, LRRIQ3,
LRRK1, LRRK2, LRWD1, LSG1, LSM1, LSM10, LSM14B, LSM7, LSR, LSS, LTAP1, LTB4R, LTBP1, LTBP2, LTO1, LXN, LY6E, LY6E-DT, LY6S-AS1, LYAR, LYN, LYPLA1, LYPLA2, LYRM2, LYRM4,
LYRM9, LYSET, LYSMD1, LYSMD3, LYSMD4, LYST, LZIC, LZTFL1, LZTR1, MAB21L1, MACIR, MACROD1, MAD2L1, MAD2L1BP, MAF1, MAFG-AS1, MAGED1, MAGEE2, MAGEH1, MAGI3, MAGOH, MAGOHB, MAIP1, MAK, MALSU1,
MAML1, MAMLD1, MAN2B2, MAN2C1, MANBA, MANBAL, MANF, MANSC1, MAP1LC3B2, MAP2, MAP2K5, MAP2K7, MAP3K10, MAP3K11, MAP3K12, MAP3K13, MAP3K21, MAP3K6, MAP3K9, MAP4K1, MAP7, MAPK3, MAPK8IP3, MAPK9, MAPKAP1,
MAPKAPK5, MAPRE3, MARCHF2, MARCHF3, MARCKS, MARCKSL1, MARK1, MARVELD1, MARVELD2, MAST2, MASTL, MATK, MATR3, MAU2, MAVS, MAX, MBD3, MBIP, MBOAT2, MBOAT7, MBTD1, MBTPS1, MBTPS2, MC1R, MCC,
MCEE, MCF2L2, MCM10, MCM2, MCM3AP, MCM4, MCM5, MCM8, MCMDC2, MCOLN2, MCOLN3, MCPH1, MCRIP1, MCRIP2, MCTP1, MCTS2, MDH1, MDM2, MDM4, MDN1, MDS2, ME2, MECOM, MED11, MED14,
MED16, MED18, MED20, MED22, MED26, MED29, MED30, MED9, MEF2B, MEGF11, MEGF6, MEGF8, MEI1, MEIS2, MELK, MELTF, MERTK, MESP1, MEST, METAP1, METAP1D, METAP2, METTL1, METTL14, METTL18,
METTL21A, METTL22, METTL24, METTL25, METTL26, METTL27, METTL2A, METTL2B, METTL3, METTL4, METTL6, METTL9, MEX3B, MFAP3, MFAP3L, MFGE8, MFN1, MFN2, MFSD1, MFSD2A, MGAT3, MGC16275, MGMT, MIA3, MIB1,
MIB2, MICAL1, MICAL2, MICAL3, MICALL2, MICU2, MID2, MIEN1, MIER1, MIER3, MIF, MIF4GD, MIGA2, MIMS1, MINDY3, MINDY4, MINPP1, MIPEP, MIR1204, MIR1292, MIR1470, MIR152, MIR1539, MIR155, MIR155HG,
MIR1915, MIR1915HG, MIR210HG, MIR2110, MIR23A, MIR2682, MIR3153, MIR3178, MIR3184, MIR31HG, MIR320A, MIR34C, MIR3651, MIR3655, MIR3661, MIR3665, MIR3936HG, MIR423, MIR425, MIR4278, MIR4322, MIR4453, MIR4453HG, MIR4479, MIR4482,
MIR4519, MIR4651, MIR4665, MIR4707, MIR4710, MIR4738, MIR4741, MIR4754, MIR4787, MIR564, MIR596, MIR611, MIR638, MIR718, MIR762, MIR9-2, MIR933, MIRLET7I, MIS18A, MIS18BP1, MISO1, MKI67, MKNK1, MKRN2, MKS1,
MKX, MLC1, MLF1, MLF2, MLLT3, MLNR, MMAA, MMAB, MMACHC, MMP15, MMP28, MMRN1, MMS19, MMS22L, MMUT, MN1, MNT, MNX1, MOAP1, MOB1B, MOB4, MOCOS, MOCS3, MON1A, MORN5
